microRNA set: GO0035108 limb morphogenesis
Species: Homo sapiens
Database: miEAA, miRWalk GO mature

microRNAs (28):
hsa-let-7a-5p, hsa-miR-1-3p, hsa-miR-107, hsa-miR-122-5p, hsa-miR-125a-5p, hsa-miR-125b-5p, hsa-miR-1301-3p, hsa-miR-148b-3p, hsa-miR-155-5p, hsa-miR-16-5p, hsa-miR-181a-5p, hsa-miR-192-5p, hsa-miR-193b-3p, hsa-miR-212-3p, hsa-miR-215-5p, hsa-miR-222-3p, hsa-miR-26b-5p, hsa-miR-296-5p, hsa-miR-30a-5p, hsa-miR-30b-5p, hsa-miR-30e-5p, hsa-miR-365a-3p, hsa-miR-375-3p, hsa-miR-484, hsa-miR-504-5p,
hsa-miR-615-3p, hsa-miR-92a-3p, hsa-miR-93-5p
